# MUSCLE

Organism: Homo sapiens
Source: Enrichr library TISSUES Curated 2025
Set type: genes or proteins expressed in a tissue or cell type
Resource: https://tissues.jensenlab.org/Search

Genes (1271):
AATF ABCA10 ABCB7 ABCC5 ABCD4 ABCF3 ABHD17A ABHD8 ABI1 ACADSB ACO2 ACOT8 ACSS3 ACTA1 ACTA2 ACTC1 ACTN2 ACTN3 ACTR1A ACTR2 ACYP2 ADCK2 ADCY5 ADHFE1 ADSL
AEBP1 AEN AGER AGL AK1 AKAP13 AKR1B1 AKT1 ALAS1 ALDH2 ALDH6A1 ALG9 ALPK2 AMOTL1 ANAPC15 ANGPTL3 ANK1 ANKRD1 ANKRD17 ANKRD2 ANKRD23 ANKRD9 ANO5 ANP32B ANXA3
ANXA5 AOPEP AP2A1 AP2B1 AP3D1 AP4B1 APCS APEH APMAP APOA1 APOA2 APOBEC2 APOC2 AQP7 ARG2 ARHGAP29 ARHGAP9 ARHGDIA ARHGEF1 ARID5B ARIH2 ARRB2 ART3 ASB10 ASB12
ASB5 ASNS ASPH ASS1 ATF3 ATG13 ATOH8 ATP1B4 ATP2A1 ATP2B1 ATP2B4 ATP5F1C ATP5MK ATP5PO ATP6V0B ATP6V0C ATP6V1G1 ATP8A1 ATP8B2 ATPAF2 ATRAID AURKA AURKB AUTS2 B4GALT4
BAD BANP BAZ2B BCL6 BCL7B BCL7C BCS1L BEND5 BIN1 BIRC5 BLVRA BMERB1 BOD1 BOK BOP1 BPIFA1 BPIFB1 BPNT1 BRD8 BROX BTBD10 BUD13 BZW2 C1QTNF2 C4BPB
CA3 CACNA1C CACNA1S CACNB1 CACNG1 CACYBP CALML6 CAMK2B CAMK2D CAPNS1 CARD9 CASQ1 CASQ2 CAV3 CAVIN4 CBX8 CCAR1 CCDC106 CCDC137 CCDC28B CCDC32 CCDC82 CCDC85B CCN5 CCNB1IP1
CCNI CD247 CD36 CD63 CD7 CD99L2 CDC20 CDC45 CDCA7L CDH15 CDK4 CDKN2D CEBPB CECR2 CELF1 CENPL CEP43 CEP55 CERCAM CFAP20 CFH CFHR1 CFL2 CGRRF1 CHAC1
CHEK1 CHEK2 CHMP2A CHPF CHRNA1 CHRNA10 CHRNB1 CHRNE CHRNG CHST8 CIART CKS1B CLCN2 CLCN3 CLCN4 CLCN5 CLCN6 CLDN10 CLMP CLPP CLPX CLTCL1 CMBL CMPK1 CMSS1
CMTM2 CMYA5 CNNM3 CNST COASY COBL COG4 COL2A1 COLQ COMMD3 COMMD3-BMI1 COMT COPS2 COPS4 COPS5 COQ10A COQ2 COQ3 COQ8A CORIN COX15 COX18 COX4I1 COX6B1 COX7A1
COX7C COXFA4L2 CPAP CPB2 CPT1B CPZ CRACR2A CRCP CRHR2 CRNN CRYAB CSNK1G1 CSNK1G2 CSNK2A2 CSRP3 CSTF1 CTC1 CTDNEP1 CTNNBL1 CTSF CUTC CXCL13 CXXC5 CYP26B1 CYSTM1
DAG1 DBN1 DBNDD2 DCAF5 DCLRE1C DCP1A DCUN1D5 DDIT3 DDR1 DDX19A DDX27 DDX39B DDX5 DDX56 DENND1A DES DFFA DGCR8 DGKZ DHDDS DHFR2 DHRS4 DHRS7 DHX9 DIABLO
DIDO1 DIS3L DISP1 DLC1 DMD DMPK DMTF1 DNAJA3 DNAJB11 DNAJC18 DNASE1L1 DNASE2 DNMBP DNTTIP1 DOCK5 DOCK8 DOK4 DOK5 DOK7 DPEP3 DRAP1 DSTYK DTNB DTNBP1 DTX2
DTYMK DUSP11 DUSP13A DYNLT1 DYRK1B DYRK2 DYRK3 DYSF ECH1 EDN3 EEF1D EEF1G EEFSEC EFHD2 EFTUD2 EHBP1L1 EHMT2 EIF1AD EIF2AK4 EIF3B EIF3D EIF3E EIF3I EIF3J EIF3K
EIF3M EIF4A2 EIF4E2 EIF4H EIF5AL1 EIF6 ELAC1 ELOF1 EMC7 EMC8 ENC1 ENO3 ENOX2 EPS8L1 ERAP2 ESD ESRRG ETFB ETFRF1 EWSR1 EXOC4 EYA4 FABP3 FAF2 FAM110A
FAM3C FAM50A FASTKD5 FBF1 FBXO32 FBXO38 FBXO40 FCHO2 FDFT1 FDPS FEM1C FGFR4 FGG FHL2 FILIP1 FILIP1L FKBP1B FKBP3 FLII FLNB FLNC FMO4 FNIP1 FOXN3 FOXO3
FOXS1 FRG1 FSCN1 FUNDC2 FYCO1 GADD45A GADD45GIP1 GAMT GAPDH GARS1 GAS2 GATM GCN1 GCSH GDF15 GDNF GEMIN2 GGCT GID8 GINS3 GIPC1 GJA1 GLI1 GLUL GNAO1
GNAS GNB1 GNL1 GNL2 GOT2 GPAA1 GPATCH1 GPBP1 GPN1 GPSM2 GRB10 GRIPAP1 GSTA4 GSTM2 GSTM4 GSTO2 GSTZ1 GTF2F1 GTF2IRD1 GTPBP6 GTPBP8 GTSE1 GYG1 GYS1 H2AZ1
HACD1 HADH HADHB HAUS1 HAX1 HBB HDGFL2 HDLBP HECTD1 HECTD3 HEXIM1 HEXIM2 HEYL HHATL HHIP HHIPL2 HIF1AN HIGD2A HJV HM13 HMGA1 HMGCL HNRNPA0 HNRNPH1 HNRNPK
HNRNPUL1 HOOK2 HOXA10 HOXB9 HRC HSBP1 HSF1 HSP90AB1 HSPA1A HSPA1B HSPA5 HSPA9 HSPB1 HSPB2 HSPB6 HSPB7 HTN1 HTN3 IDI2 IFRD2 IGF2 IGFN1 IL11RA ILRUN IMMT
ING3 INHBE INMT INO80C INO80D INTS4 INVS IRS1 IRX3 ITFG1 ITGA11 ITGA7 ITGB1 ITGB1BP2 ITGB2 ITGB3 ITGB6 ITPK1 JAKMIP2 JSRP1 KALRN KATNB1 KAZALD1 KCNA3 KCNA4
KCNA7 KCNG1 KCNG4 KCNIP2 KCNJ12 KCNMA1 KCNMB1 KCNN2 KCNN4 KCTD20 KHSRP KIAA0319L KIAA1191 KIF26A KIFC1 KIFC3 KLHL38 KLHL41 KPNA3 KPTN KRT17 KRTAP4-12 KYAT1 LAPTM4A LARP6
LCMT1 LCOR LDB2 LDB3 LEPROT LHX4 LIMCH1 LLPH LMAN2 LMAN2L LMNB2 LMOD2 LMOD3 LOC102724560 LRCH3 LRCH4 LRFN3 LRP3 LRPPRC LRRC39 LRRFIP2 LSMEM1 M6PR MAD2L1 MAFF
MAFG MAGED2 MAMSTR MANBA MAP1S MAP2K2 MAP2K3 MAP2K6 MAP2K7 MAP3K4 MAP4 MAP4K3 MAPK12 MAPK6 MAPK7 MAPKBP1 MARCKSL1 MARS1 MAT2A MB MBNL1 MBOAT7 MCC MCCC1 MCF2L
MCM7 MCM8 MCMBP MDFI MECP2 MED22 MEF2A MEF2B MEF2C MEF2D MEGF10 MEIS2 MEMO1 MEST METAP1 METTL14 METTL16 MFAP1 MFAP5 MFSD2A MICU1 MID1IP1 MIDEAS MIER1 MIF4GD
MIPOL1 MKRN3 MLF1 MMADHC MOV10 MPC1 MPHOSPH6 MPST MRPL12 MRPL30 MRPL37 MRPL39 MRPL46 MRPL49 MRPS11 MRPS16 MRPS22 MRPS30 MRPS7 MRRF MS4A6A MSH2 MSH3 MSS51 MSTN
MTCH1 MTERF3 MTG2 MTHFD1L MTMR6 MTRF1L MUSTN1 MXRA5 MYBPC1 MYBPC2 MYBPH MYF5 MYF6 MYH1 MYH10 MYH13 MYH14 MYH2 MYH3 MYH4 MYH7 MYH8 MYL1 MYL12A MYL2
MYL3 MYL4 MYL6B MYLK2 MYO10 MYO18B MYOD1 MYOG MYOM1 MYOM2 MYOM3 MYOT MYOZ2 MYPN MYT1 NAAA NAE1 NANOS1 NAP1L1 NAP1L4 NAT9 NCAM1 NCAPH2 NCOA1 NCOA7
NDFIP2 NDRG4 NDUFA5 NDUFA6 NDUFA9 NDUFAB1 NDUFS2 NEBL NECAB3 NECAP1 NEIL2 NEU3 NEURL2 NFATC3 NFIA NFKB1 NFU1 NGDN NGRN NHP2 NIFK NIPSNAP3B NKAIN4 NKIRAS2 NMD3
NMT1 NNT NOL6 NOM1 NONO NOP53 NPEPPS NR1D1 NR4A1 NR4A3 NRP1 NSA2 NSMAF NSMCE2 NSMCE3 NT5C3A NT5M NTN5 NUDT1 NUDT6 NUP160 NUS1 OBSL1 OGDH OLFML3
ORM2 OS9 OSGEPL1 P2RX1 P2RX6 P4HA3 PABPC1 PACC1 PAF1 PALM2AKAP2 PALMD PALS1 PANK1 PARM1 PARP8 PARS2 PARVB PATL1 PAXBP1 PCBD1 PCBD2 PCDHB5 PCGF5 PCIF1 PCMT1
PCMTD1 PCNA PCNX4 PCYT2 PDE11A PDE3A PDE4DIP PDE5A PDE7A PDHA1 PDIA4 PDLIM3 PDRG1 PDZD11 PEAK1 PEX14 PFKFB3 PFKL PFKM PGA4 PGF PGM1 PGM2 PGM5 PHB1
PHF10 PHGDH PHKA1 PHKG1 PHTF2 PHYHD1 PHYKPL PIAS3 PIK3R1 PIP5K1A PIPOX PITX3 PKDCC PKIA PLA2G4C PLA2G4F PLAAT1 PLEKHJ1 PLEKHO1 PLGLB1 PLGLB2 PLIN3 PLXNA1 PLXNA2 PLXNA3
PLXND1 PMM1 POF1B POLR1B POLR1H POLR2C POLR3B POLR3GL POPDC3 POTEF POU5F1 POU5F2 POU6F1 PPA2 PPARGC1A PPDPFL PPFIA3 PPM1G PPP1CA PPP1CC PPP1R14A PPP1R1C PPP1R3A PPP6R2 PPP6R3
PRADC1 PRDX3 PREX2 PRICKLE1 PRKAA2 PRKAB1 PRKAG1 PRKAG3 PRKCSH PRKN PROX1 PRPF19 PRPF38B PRPF40A PRRC1 PRXL2A PSEN2 PSMA6 PSMB3 PSMB5 PSMC5 PSMD12 PSMD2 PSMD8 PSMD9
PSME1 PSME4 PSMG1 PSMG2 PTDSS1 PTGES2 PTP4A1 PTP4A3 PTPN21 PTPN23 PTPRU PTTG1IP PUF60 PUM1 PWP1 PWP2 PYGM QPRT RAB34 RAB35 RAB43 RAB9A RABGGTB RAP1GDS1 RAPGEF3
RAPSN RARS1 RASEF RASIP1 RBM10 RBM23 RBM42 RBM8A RBMS1 RBMX RCAN3 RCC1 RCC2 RDH11 REPIN1 REXO2 RFC5 RFX3 RGS1 RHEB RHOBTB3 RMND5A RNASE12 RNF13 RNF138
RNF144B RNF185 RNF26 RNF8 RNFT2 RNPS1 RORA RORC RP9 RPH3AL RPL13A RPL14 RPL18A RPL19 RPL21 RPL3 RPL35 RPL36AL RPL3L RPL4 RPL7 RPL9 RPLP0 RPN2 RPP38
RPRD1A RPS13 RPS24 RPS28 RPS3A RPS4X RPS6 RPS6KA2 RPS6KA3 RPS9 RRAD RRM2 RTL8C RTN4 RTRAF RUNX1T1 RYBP RYR1 RYR2 RYR3 S100A8 SAC3D1 SAMM50 SBF1 SCARA5
SCHIP1 SCN1B SCN4A SCN7A SDC2 SDC3 SDE2 SDHC SDHD SEC11A SEC24C SEH1L SEL1L3 SELENOW SEMA3B SEMA4C SEPHS2 SEPSECS SEPTIN2 SEPTIN6 SERPINF1 SESN2 SETDB1 SF1 SF3B3
SFMBT1 SFPQ SFXN2 SGCA SGCB SGCD SGCZ SGF29 SGTA SH3BGRL SH3GLB1 SH3GLB2 SHISA4 SHMT2 SHOX SHOX2 SIGMAR1 SIKE1 SIM2 SIMC1 SIX1 SLC14A1 SLC16A12 SLC19A2 SLC24A3
SLC25A11 SLC25A22 SLC25A25 SLC25A26 SLC25A3 SLC25A37 SLC29A1 SLC2A3 SLC2A4RG SLC30A9 SLC31A1 SLC35A4 SLC36A4 SLC38A10 SLC39A1 SLC41A1 SLC4A4 SLC4A7 SLC6A4 SLC7A2 SLFN11 SLIRP SLN SMAD4 SMARCD1
SMG5 SMG9 SMIM20 SMN1 SMN2 SMPX SMTN SMUG1 SMYD1 SNAP25 SNAP47 SNRPA1 SNTA1 SNTB1 SNTB2 SNX1 SNX17 SOCS3 SON SORBS1 SORT1 SPARC SPOCK2 SPOCK3 SPRR3
SPTB SPTBN1 SRL SRPK3 SRPRA SRRM2 SRSF10 SSB SSPN SSU72 ST14 ST6GALNAC6 STAC3 STBD1 STC2 STK40 STOML2 STRA6 STRN4 STX18 STX3 STX4 STX6 SUCLG1 SUFU
SUPT5H SUV39H2 SYDE1 SYMPK SYNE1 SYNM SYNPO SYNPO2 SYPL2 TACC1 TACC2 TADA2A TADA3 TARBP2 TATDN1 TBCD TBX1 TCAIM TCAP TCEAL4 TCEAL9 TCF12 TCF25 TCTA TCTN1
TENT2 TEX2 TFCP2 TFDP1 TGFB1I1 TGIF2 THEM6 THG1L THRA THRSP THUMPD2 TICRR TIMCC TIMM17A TIMM44 TINAGL1 TIPRL TJAP1 TJP2 TLN2 TLX3 TM2D3 TM9SF3 TM9SF4 TMA16
TMED10 TMED2 TMEM101 TMEM115 TMEM121 TMEM131L TMEM150A TMEM156 TMEM187 TMEM230 TMEM259 TMEM52 TMEM62 TMEM98 TMOD4 TMX3 TNFRSF1A TNKS2 TNMD TNNC2 TNNI1 TNNI2 TNNI3 TNNT1 TNNT2
TNNT3 TOMM34 TOR3A TOX2 TP53BP1 TP53I3 TP63 TPBG TPD52L1 TPI1 TPM3 TRAPPC12 TRAPPC3 TRDN TRIB3 TRIM44 TRIM55 TRIM63 TRIM7 TRIP10 TRIR TRPC4AP TSNAX TSPAN3 TSPAN32
TTC19 TTR TUBA1A TUBA8 TUBB TUBB2B TUBB4B TUBGCP3 TUT7 TVP23B TXLNA TXLNB UAP1 UBA6 UBE2D1 UBE2J1 UBE2V1 UBE2Z UBE4B UBFD1 UBL7 UBQLN1 UCHL1 UCP2 UCP3
UGP2 UMPS UNC13D UROD USO1 USP11 USP45 UTP11 UTP14A UTP4 VAMP1 VARS1 VCAN VDAC1 VGLL2 VIT VLDLR VPS37B VPS51 WBP11 WDR62 WDR74 WDR83 WIZ WNT5B
WSCD1 WWTR1 XIRP1 XIRP2 XPO4 XRCC3 YAF2 YBX3 YIPF7 YME1L1 YTHDF3 YWHAG YY1AP1 ZBTB43 ZC3H10 ZC3H14 ZC3H15 ZC3H7A ZCCHC17 ZCCHC2 ZDHHC6 ZDHHC9 ZFP28 ZFPL1 ZMYM3
ZNF106 ZNF114 ZNF143 ZNF2 ZNF226 ZNF23 ZNF420 ZNF471 ZNF526 ZNF551 ZNF556 ZNF581 ZNF582 ZNF589 ZNF717 ZNF74 ZNF771 ZNRF3 ZSCAN18 ZSCAN20 ZWINT
